# establishment of body hair planar orientation (GO:0048105)

Organism: Homo sapiens
Source: miEAA, GO Annotations indirect mature

microRNAs (2):
- hsa-miR-92a-3p
- hsa-miR-615-3p
